Organism: Homo sapiens
Source: Harmonizome dataset DepMap CRISPR Gene Dependency
Set type: cell line
Association: gene-cell line associations by sensitivity of cell line to gene knockdown
Measurement: relative cell proliferation

Genes (626):
KLK9, PAFAH1B2, ADTRP, CCDC134, TRIM35, SOX5, LIFR, KIFAP3, CUX1, ST6GALNAC1, TAF9, PAK6, UBE2G1, HYCC2, IL6ST, PEPD, SAP30L, DAO, DNAI7, HNF4G, TMEM218, VGLL4, UCHL1, TMEM181, EGR1,
THUMPD3, JAK1, CYP3A4, PWWP2A, VPS33B, GSTA2, TRMT10B, STAT3, UBTD1, BRD9, NIBAN2, CCDC77, MTR, XPO7, HDAC4, ESRP1, HIGD1B, ARMC9, DHRS7, ZNF556, PTPRS, FANCC, PLXNA4, CAMK2B, IRS1,
MRRF, MTMR6, WRAP73, NUCKS1, MBD3, CCDC78, SH3BGRL3, SPTA1, MPI, OXTR, AP1B1, GSTA1, ABHD18, KCNN4, HNF1A, MACROD2, OR4F15, TBX3, FOXA2, BICRA, GIGYF1, SLC29A4, RAPGEF4, ZNF17, VCF1,
FYB2, KBTBD2, CXCL3, CCDC142, FANCG, IFNLR1, PHLPP2, RBFA, GRIN3A, RSPH6A, SUPT3H, CDO1, KIF16B, ZSCAN20, ST7L, APOH, NOMO1, HPSE2, DHX40, FLG, COA4, BDKRB1, RALBP1, ATP7A, AHR,
FZD2, AKAP9, SAXO1, HNF4A, DNPEP, STAG3, PLCB2, DPRX, MMACHC, IMPG1, MTMR9, TBKBP1, MALSU1, NTN4, BEST2, TMEM97, KLHL27, TRMT10A, LINGO1, PAPLN, LHFPL4, AP1G1, PI16, PRSS57, TAF9B,
MARVELD3, SUPT7L, CLTCL1, CEP41, GPR137C, SLC11A1, AHSP, FANCA, IRAG2, ABHD8, MAN1C1, NEK6, SLC27A4, CRTC1, KLK8, OSGIN1, NDUFAF2, ZNF235, XKR4, PRPSAP1, MFSD11, HSP90AA1, SLC22A13, PRR5, CGRRF1,
SSX3, KLF3, PTBP3, TCF7L2, KLHL34, TM4SF1, MAF1, VIPAS39, TMED8, CFAP410, BTBD10, WNT8B, RAB23, CSNK2A2, VWCE, C11orf71, INSR, ARNT, SCARB1, TMEM256, SH2D5, GARIN1B, STIP1, GLO1, RFX5,
PRR23C, C5orf34, PLA2G5, MRPL52, USP17L10, MTRR, SPHKAP, OR6K3, BMP4, IRF3, CDCP1, RMND1, EXOC7, ATP2B1, CARD8, ST8SIA1, P2RY12, ACTL8, LACTB2, FPR2, ARHGEF10L, ARL8B, NCOR2, ITM2C, MPDU1,
UBFD1, DPYD, COQ10B, COQ7, ALOX12B, ITGA2B, ZNF234, CDK2AP2, OR4D10, ZNF418, FEM1B, KIF6, C11orf87, RCC2, CALML5, FAAP24, CPT1A, OR2B6, TRIT1, NUP37, UQCC1, CARNS1, SP9, KIF13B, KRTAP4-4,
ZNF284, DOLPP1, CNPY2, BORCS7, HOXC9, A4GALT, MAPRE1, CEACAM21, SPN, MRM3, GFM2, GTPBP10, IFFO2, CTNNB1, KRT40, CLPB, EVL, HSD17B14, PPCDC, MSS51, RASA3, PRR29, KIAA1958, CHRNA4, CELA1,
FOXO3B, CTSL, C12orf43, SIRAL2, MAP2K5, SNORC, LHX9, ECSIT, C1orf94, LRRC8E, SP3, ABCA8, ABCC11, WDR4, RUNDC1, CELA3A, RAB14, SHCBP1L, EPHX3, ZFP1, MTRF1, GTPBP8, FANCF, PRRT1, MS4A3,
DGKD, USP2, RTN4, PRR14, GAD1, CCL8, SPATA13, ARHGAP36, TCN2, CEP135, CCDC117, TEX44, MTG1, CXCR1, ARHGAP23, ATPAF2, RND2, FANCD2, HIGD1A, CTTN, HNF1B, FAAP100, KRTAP1-1, ALPG, BOLA3,
GSPT2, CDC42EP1, DNAJA2, NEK1, ANO1, SDHAF1, CRIM1, EPC2, HSPA4, SSH1, FAM9A, FOXRED1, FH, TUBB3, NUDT10, RBM26, HEATR6, FANCL, TBCCD1, OR1N1, DCDC2B, YBEY, MINPP1, INO80C, TGM4,
SLC39A14, KRTAP9-9, PCBD1, SLC20A1, L3HYPDH, CXCL10, OR52A1, STK36, CEBPB, SPG21, HEXD, TRMO, PLAAT5, IFT43, MRPL2, NUBPL, CHD3, TOMM7, KCNG3, CEP350, GLYATL1, SLC36A1, OCEL1, TATDN2, MRPL42,
CD52, DCAF8L2, SVEP1, OR4D5, MTFMT, SVOPL, AMBRA1, SACK1D, TMPRSS11E, PCDHA12, CENPQ, MYL4, SEPTIN4, COQ5, LRRC4B, OR5K1, SLC47A1, CTSS, HLA-B, LTBP2, GBP5, ADSS1, VCF2, TNFSF4, TBC1D13,
WDFY3, SULT2B1, GOLGA6D, INO80E, MTHFD1L, NME6, OSBPL6, PIP4K2C, CSF3R, RPS6KB1, KRTAP29-1, RNASEH2C, ENSA, SP1, DCAF15, NDN, LYRM2, ADPGK, RASSF1, TBC1D31, DDX19A, FBXW7, KATNA1, USP1, GATAD2B,
CLK1, DET1, OR4M1, MPV17L, TMEM202, RBM47, GPLD1, SSH3, CES5A, BMAL1, ZNF705B, NEK9, SGK2, FCHO2, POMT2, WHR1, SLC25A27, GRIA1, LAIR2, DNAJB11, PEMT, RAB31, TPRN, CENPX, GATB,
ASF1B, POU4F1, KRABD1, FANCI, CBLN1, AURKAIP1, CTSW, MAFF, PPP1R35, DDX28, SLC35G3, GNAO1, GRHL2, PET100, DENND2B, ACBD6, BSG, NOA1, GIGYF2, SLC8A1, GOLGA6B, FANCM, FURIN, KIF27, YME1L1,
ENPP7, RAG2, POLG2, SKOR1, RESF1, RPRD2, RAB6B, MAPKAP1, LENEP, ATAD2, FRA10AC1, GYS1, SUMO1, TM4SF18, CISD3, LRRC1, BHLHE22, UGP2, KRT5, ADD2, ZCWPW1, PERP, RNASEH1, MCEE, IBA57,
KHDRBS2, KIF15, CYLD, TMX4, CACYBP, METTL2A, RALGAPB, RGPD4, KPNA4, GPR176, UNC45B, UGT1A9, TPM4, ATP1B1, PIP5K1C, SLC7A1, LCA5, MRPS15, OR51I1, RPUSD1, LPAR5, TRMU, PARL, ACTG2, CD276,
FBXO16, OR10W1, ALG6, ASH2L, LIMD2, SLC16A4, SLC18A3, TRIP13, PAN2, F2RL3, CLINT1, MPZ, TSPAN2, SLC37A3, ACTC1, MUS81, SLC22A6, ARHGAP9, OR10A7, YBX3, ATP5PO, IGF1R, ACACA, TMEM242, WRAP53,
HAL, COA1, COP1, COLQ, MRPL51, OTOS, DYRK1A, BIN2, MTO1, STT3A, CEP152, OR52K1, MED23, SLC1A5, PCNT, CEP43, CSF3, DARS2, UXS1, RSRC2, SCO1, CMTR2, MRPL54, SPMIP4, SPOCD1,
RABAC1, UGT1A7, LY96, FASN, FGR, CYB5B, NDUFB11, TAF11, TMEM11, IRGM, SPATA21, MTRF1L, NCLN, PROCA1, SREK1, VCPIP1, JDP2, TFB1M, G6PC1, SLC7A5, B3GALT1, PDZK1, HS1BP3, COX14, NSRP1,
ALG10B, ZNF730, GPR84, B3GNT9, HARS2, GADD45GIP1, NETO2, ZNF233, PPP6C, XK, ZNF865, PLA2G4C, TNPO1, SMPD1, LIG3, TNRC6A, ZBTB7A, HPS5, ZNF844, AP3B1, DHX35, ZFYVE1, ADO, SYTL1, OR1J4,
CDC42BPA, GOSR1, LRFN4, RBMXL2, NF1, OCIAD1, ATP2A3, SLC19A2, ISCA1, TRIM49D1, ARL4D, XPNPEP1, COX16, NUDT16, CTAGE1, CCP110, YAP1, NID1, SYAP1, SLC38A2, CCDC90B, ERCC6L2, HNRNPD, ARMC5, KCTD8,
MANBAL

Set: KE39
Stomach Adenocarcinoma cell line (Cancer Dependency Map)
Link: https://depmap.org/portal/cell_line/ACH-000507
